# Infertility

Organism: Homo sapiens
Source: Enrichr library Jensen DISEASES
Set type: genes associated with a disease
Resource: http://diseases.jensenlab.org/

Genes (162):
ACR, ADAM2, AKAP4, AMER1, AMFR, AMH, AMHR2, AR, ASTL, AURKC, BMP15, BOLL, BPESC1, C14orf39, CATSPER1, CATSPER2, CD40LG, CD79A, CDY1, CDY1B, CFTR, CORO2B, CREM, CRISP2, CSN1S1,
CSTF2T, CXCL8, CYP11A1, CYP17A1, CYP19A1, DAZ1, DAZ3, DAZ4, DAZL, DDX4, DEFB125, DNAH1, DNMT3L, DPY19L2, EPPIN, EPPIN-WFDC6, ESR1, ESR2, FAM153A, FIGLA, FMR1, FOXL2, FSHB, FSHR, GAPDHS,
GDF9, GNRH1, GNRHR, GPX5, HCG14, HOXA10, HOXA11, HSA-MIR-541-5P, HSD3B1, HSPD1, IGF1, IGFBP1, IL1B, IL6, INS, INSL3, KASH5, KDM6A, KIF19, KISS1, KISS1R, KLHL10, LEP, LEPR, LHB,
LHCGR, LHX8, LIF, MARF1, MIF4GD, MOV10L1, MSH4, MTHFR, NANOS1, NANOS2, NANOS3, NLRP5, NOBOX, NR0B1, NR5A1, NSUN7, NXF2, NXF2B, OAZ3, OOEP, OOSP1, OR1D2, OR2W3, OXT, PAEP,
PGK2, PGR, PIWIL1, PIWIL2, PIWIL4, PLCZ1, POMC, POU5F1, PRL, PRLR, PRM1, PRM2, PROX2, RBMY1A1, RHCG, RXFP2, SGO2, SHBG, SMC1B, SOHLH1, SOHLH2, SPACA1, SPAG9, SPAM1, SPATA16,
SPATA22, SPATA33, SPATC1, SPEF2, SPO11, SRY, STAR, STRA8, SULT2A1, SYCE1, SYCE3, SYCP3, TAC3, TAF4B, TAF7L, TCHH, TCP11, TERB1, TEX12, TEX15, TLE6, TNF, TNP1, TNP2, TSSK2,
TUBB8, TXNDC8, UNK, USP26, USP9Y, WBP2NL, WNT4, ZGLP1, ZP1, ZP2, ZP3, ZP4
